Organism: Homo sapiens
Source: miEAA, miRPathDB GO Biological process mature

microRNAs (2):
- hsa-miR-125b-1-3p
- hsa-miR-448

microRNA set: cellular component maintenance
